protein K27-linked ubiquitination (GO:0044314)
Mus musculus, miEAA, GO Annotations indirect mature

microRNAs (28):
- mmu-miR-410-3p
- mmu-miR-7b-5p
- mmu-miR-466f-3p
- mmu-miR-15a-5p
- mmu-miR-155-5p
- mmu-miR-7042-3p
- mmu-miR-669n
- mmu-miR-467f
- mmu-miR-3057-3p
- mmu-miR-592-5p
- mmu-miR-297a-5p
- mmu-miR-669h-3p
- mmu-miR-362-5p
- mmu-miR-194-5p
- mmu-miR-188-3p
- mmu-miR-5113
- mmu-miR-466i-3p
- mmu-miR-329-3p
- mmu-miR-466q
- mmu-miR-344e-3p
- mmu-miR-344d-3p
- mmu-miR-467g
- mmu-miR-669k-3p
- mmu-miR-495-3p
- mmu-miR-1192
- mmu-miR-669c-3p
- mmu-miR-871-5p
- mmu-miR-362-3p
